Organism: Mus musculus
Source: ChIP-Atlas target genes
Method: ChIP-seq peaks within 1 kb of the transcription start site, averaged over public experiments; at most 1,000 genes are listed

Genes ranked by mean peak score (63):
Oasl1, Tmem11, Sspn, Asmt, Rnmt, Mims1, Sult2a8, C9orf72, Rpl36, Bag4, Ociad2, Tedc2, Cul2, A1bg, Mgst1, Ptprd, Tmc1, Sdc4, Ugt2b1, Or2b28, Zfhx4, Mapkapk5, Cfhr2, Il15, Cyp2c54,
Itih2, Serpina3m, Gns, Faxdc2, Cnot8, Spin1, Rab11a, St6gal1, Pja1, Crebzf, Cux1, Sh3pxd2a, Tdo2, Mn1, Hbs1l, Zfand6, Gask1a, Fcsk, Slc37a1, Cyp2c70, Zfp341, Nostrin, Scn8a, Gjb1, Arsa,
Zfhx2, Nr2c1, Fmo2, Slc2a2, Gulo, Cyp2c37, Habp2, Fam50b, Mup12, Leap2, Spata31e2, Lipc, Trim24

Factor: Cux2 (cut-like homeobox 2)
